Relations of Homo sapiens TUFM in MSigDB transcription factor motif sets, through Pathway Commons

TUFM has its expression controlled by ELK1; GABPA; GABPB1; GABPB2; ZIC1.